Gene set: strand invasion
Species: Homo sapiens
Database: Harmonizome dataset GO Biological Process Annotations 2015
Description: The process in which the nucleoprotein complex (composed of the broken single-strand DNA and the recombinase) searches and identifies a region of homology in intact duplex DNA. The broken single-strand DNA displaces the like strand and forms Watson-Crick base pairs with its complement, forming a duplex in which each strand is from one of the two recombining DNA molecules. (Gene Ontology, GO_0042148)
Link: http://amigo.geneontology.org/amigo/term/GO:0042148
Set type: biological process

Genes (2):
XRCC2, RAD51D
